microRNA set: skeletal muscle cell differentiation (GO:0035914)
Species: Mus musculus
Database: miEAA, GO Annotations indirect mature

microRNAs (138):
mmu-let-7c-5p mmu-miR-106a-5p mmu-miR-106b-5p mmu-miR-10a-5p mmu-miR-10b-5p mmu-miR-1192 mmu-miR-122-5p mmu-miR-124-3p mmu-miR-125b-2-3p mmu-miR-1264-3p mmu-miR-126a-5p mmu-miR-128-3p mmu-miR-132-3p mmu-miR-138-5p mmu-miR-139-5p mmu-miR-141-3p mmu-miR-143-3p mmu-miR-145a-5p mmu-miR-145b mmu-miR-146a-3p mmu-miR-146a-5p mmu-miR-146b-5p mmu-miR-150-5p mmu-miR-155-5p mmu-miR-15a-5p
mmu-miR-16-5p mmu-miR-17-5p mmu-miR-181a-5p mmu-miR-181b-5p mmu-miR-181c-5p mmu-miR-181d-5p mmu-miR-182-5p mmu-miR-1894-5p mmu-miR-1897-5p mmu-miR-1905 mmu-miR-190a-5p mmu-miR-1936 mmu-miR-19b-3p mmu-miR-1a-3p mmu-miR-200b-3p mmu-miR-204-5p mmu-miR-206-3p mmu-miR-20a-5p mmu-miR-20b-5p mmu-miR-216b-5p mmu-miR-223-3p mmu-miR-224-5p mmu-miR-24-1-5p mmu-miR-24-2-5p mmu-miR-24-3p
mmu-miR-25-3p mmu-miR-26a-5p mmu-miR-27a-3p mmu-miR-27b-3p mmu-miR-290a-5p mmu-miR-290b-5p mmu-miR-292a-5p mmu-miR-29a-3p mmu-miR-29b-3p mmu-miR-301b-3p mmu-miR-3082-5p mmu-miR-3089-5p mmu-miR-3090-3p mmu-miR-30e-5p mmu-miR-3103-3p mmu-miR-32-5p mmu-miR-325-3p mmu-miR-326-3p mmu-miR-327 mmu-miR-329-3p mmu-miR-330-5p mmu-miR-335-3p mmu-miR-335-5p mmu-miR-338-3p mmu-miR-339-5p
mmu-miR-340-5p mmu-miR-342-3p mmu-miR-344d-3p mmu-miR-344e-3p mmu-miR-344f-5p mmu-miR-346-5p mmu-miR-3473c mmu-miR-3474 mmu-miR-34a-3p mmu-miR-34a-5p mmu-miR-34b-3p mmu-miR-34b-5p mmu-miR-34c-5p mmu-miR-362-3p mmu-miR-363-3p mmu-miR-367-3p mmu-miR-374b-5p mmu-miR-377-3p mmu-miR-380-3p mmu-miR-381-3p mmu-miR-3971 mmu-miR-410-3p mmu-miR-449a-5p mmu-miR-451a mmu-miR-455-3p
mmu-miR-466f-3p mmu-miR-466i-3p mmu-miR-466l-3p mmu-miR-466q mmu-miR-467f mmu-miR-484 mmu-miR-490-3p mmu-miR-495-3p mmu-miR-501-5p mmu-miR-504-5p mmu-miR-509-5p mmu-miR-5101 mmu-miR-5113 mmu-miR-5135 mmu-miR-539-3p mmu-miR-568 mmu-miR-582-5p mmu-miR-598-3p mmu-miR-653-5p mmu-miR-665-3p mmu-miR-669a-3-3p mmu-miR-669a-3p mmu-miR-669c-3p mmu-miR-669f-3p mmu-miR-669o-3p
mmu-miR-673-5p mmu-miR-692 mmu-miR-694 mmu-miR-706 mmu-miR-709 mmu-miR-743a-3p mmu-miR-743b-3p mmu-miR-7578 mmu-miR-7b-5p mmu-miR-9-5p mmu-miR-92a-3p mmu-miR-92b-3p mmu-miR-93-5p
